Organism: Mus musculus
Source: MSigDB 2026.2.Mm, GO biological process

Members (79):
- Abcc8 (ATP-binding cassette, sub-family C member 8)
- Actg1 (actin, gamma, cytoplasmic 1)
- Actn4 (actinin alpha 4)
- Acvrl1 (activin A receptor, type II-like 1)
- Afdn (afadin, adherens junction formation factor)
- Arl2 (ADP-ribosylation factor-like 2)
- Cdh1 (cadherin 1)
- Cdh5 (cadherin 5)
- Cgn (cingulin)
- Cldn1 (claudin 1)
- Cldn11 (claudin 11)
- Cldn18 (claudin 18)
- Cldn19 (claudin 19)
- Cldn23 (claudin 23)
- Cldn3 (claudin 3)
- Cldn5 (claudin 5)
- Cldn6 (claudin 6)
- Cldn9 (claudin 9)
- Crb3 (crumbs family member 3)
- Dlg1 (discs large MAGUK scaffold protein 1)
- Dsg3 (desmoglein 3)
- Ect2 (epithelial cell transforming 2)
- Epha2 (Eph receptor A2)
- Ephb2 (Eph receptor B2)
- Esam (endothelial cell-specific adhesion molecule)
- Ext1 (exostosin glycosyltransferase 1)
- F11r (F11 receptor)
- Frmpd2 (FERM and PDZ domain containing 2)
- Fzd5 (frizzled class receptor 5)
- Gdf2 (growth differentiation factor 2)
- Gja1 (gap junction protein, alpha 1)
- Gpbar1 (G protein-coupled bile acid receptor 1)
- Grhl2 (grainyhead like transcription factor 2)
- Ikbkb (inhibitor of kappaB kinase beta)
- Il17a (interleukin 17A)
- Il1b (interleukin 1 beta)
- Ildr1 (immunoglobulin-like domain containing receptor 1)
- Itgb1 (integrin beta 1 (fibronectin receptor beta))
- Lsr (lipolysis stimulated lipoprotein receptor)
- Marveld2 (MARVEL (membrane-associating) domain containing 2)
- Marveld3 (MARVEL (membrane-associating) domain containing 3)
- Micall2 (MICAL-like 2)
- Mpdz (multiple PDZ domain crumbs cell polarity complex component)
- Mpp7 (membrane protein, palmitoylated 7 (MAGUK p55 subfamily member 7))
- Mylk3 (myosin light chain kinase 3)
- Myo1c (myosin IC)
- Nedd4l (neural precursor cell expressed, developmentally down-regulated gene 4-like)
- Nphp1 (nephronophthisis 1 (juvenile) homolog (human))
- Nphp4 (nephronophthisis 4 (juvenile) homolog (human))
- Ocel1 (occludin/ELL domain containing 1)
- Ocln (occludin)
- Pak2 (p21 (RAC1) activated kinase 2)
- Pard3 (par-3 family cell polarity regulator)
- Patj (PATJ, crumbs cell polarity complex component)
- Pdcd6ip (programmed cell death 6 interacting protein)
- Pecam1 (platelet/endothelial cell adhesion molecule 1)
- Pkp2 (plakophilin 2)
- Plec (plectin)
- Pof1b (premature ovarian failure 1B)
- Prkaca (protein kinase, cAMP dependent, catalytic, alpha)
- Prkch (protein kinase C, eta)
- Rab13 (RAB13, member RAS oncogene family)
- Rac1 (Rac family small GTPase 1)
- Ramp2 (receptor (calcitonin) activity modifying protein 2)
- Rock1 (Rho-associated coiled-coil containing protein kinase 1)
- Rock2 (Rho-associated coiled-coil containing protein kinase 2)
- Rps6 (ribosomal protein S6)
- Slc32a1 (solute carrier family 32 (GABA vesicular transporter), member 1)
- Slc39a9 (solute carrier family 39 (zinc transporter), member 9)
- Snai1 (snail family zinc finger 1)
- Snai2 (snail family zinc finger 2)
- Srf (serum response factor)
- Svep1 (sushi, von Willebrand factor type A, EGF and pentraxin domain containing 1)
- Tbcd (tubulin-specific chaperone d)
- Tgfb3 (transforming growth factor, beta 3)
- Tgfbr1 (transforming growth factor, beta receptor I)
- Tjp1 (tight junction protein 1)
- Tnf (tumor necrosis factor)
- Wnt11 (WNT family member 11)

Gene list: GOBP_TIGHT_JUNCTION_ORGANIZATION
tight junction organization
Exact source: GO:0120193
